olfactory pit development
Mus musculus, Gene Ontology annotations

The biological process whose specific outcome is the progression of the olfactory pit from an initial condition to its mature state. This process begins with the formation of the olfactory pit, which is an indentation of the olfactory placode, and ends when the pits hollows out to form the nasopharynx.

Identifier: GO:0060166
Parent terms: is a animal gross anatomical part developmental process; part of nose development
Aspect: biological process
Evidence codes: IMP mutant phenotype

Genes annotated directly (3):
- Aldh1a3 (aldehyde dehydrogenase family 1, subfamily A3): acts upstream of or within, IMP (results in development of nasal pit) PMID:17207476
- Ascl1 (achaete-scute family bHLH transcription factor 1): acts upstream of or within, IMP (results in development of nasal pit epithelium) PMID:9108377
- Dlx5 (distal-less homeobox 5): acts upstream of or within, IMP (results in development of nasal pit epithelium) PMID:12533617
